NONMMUG025253
Mus musculus, miEAA, NPInter mature

microRNAs (2):
mmu-miR-142a-3p, mmu-miR-340-5p
